Organism: Homo sapiens
Source: Gene Ontology annotations
Aspect: biological process
Evidence codes: IBA biological aspect of ancestor; IEA electronic annotation; IMP mutant phenotype; ISS sequence or structural similarity; NAS non-traceable author statement; TAS traceable author statement

Genes annotated directly (15):
- ZC3H13 (zinc finger CCCH-type containing 13): involved in, ISS
- CNOT2 (CCR4-NOT transcription complex subunit 2): involved in, IMP PMID:22367759; IBA; IEA
- NODAL (nodal growth differentiation factor): involved in, TAS PMID:21630377
- ELAVL1 (ELAV like RNA binding protein 1): involved in, ISS; IEA
- CUL4B (cullin 4B): involved in, NAS PMID:29691401
- DDB1 (damage specific DNA binding protein 1): involved in, NAS PMID:29691401; NAS PMID:30442713
- CNOT1 (CCR4-NOT transcription complex subunit 1): involved in, IMP PMID:22367759; IEA
- DCAF5 (DDB1 and CUL4 associated factor 5): involved in, NAS PMID:29691401; NAS PMID:30442713
- KAT2A (lysine acetyltransferase 2A): involved in, ISS
- HMGA2 (high mobility group AT-hook 2): involved in, IMP PMID:17624332; TAS PMID:19551524
- CUL4A (cullin 4A): involved in, NAS PMID:30442713
- CNOT3 (CCR4-NOT transcription complex subunit 3): involved in, IMP PMID:22367759; IBA; IEA
- RBX1 (ring-box 1): involved in, NAS PMID:29691401; NAS PMID:30442713
- PTN (pleiotrophin): involved in, ISS; IEA
- WDR43 (WD repeat domain 43): involved in, ISS; IEA

Complexes and other annotated entities (2):
- CRL4-DCAF5 E3 ubiquitin ligase complex, CUL4A variant: involved in, NAS PMID:30442713
- CRL4-DCAF5 E3 ubiquitin ligase complex, CUL4B variant: involved in, NAS PMID:29691401

Further genes annotated to more specific terms (55):
SMARCD1 SMARCE1 MIR145 BICRAL HDAC1 ING2 BCL7C ACTB PRDM14 LBH BCL7A SMARCA4 BRD9 DPF2 NCOA3 TAF5L SUDS3 ING1 SIRT6 RBBP4 RBBP7 SAP30 SMARCA2 BCL7B MYC
ESRRB ACTL6B ARID4A OGT ARID4B WNT9B DSG2 BRMS1 BCLAF3 BICRA REST ARID1A SIN3A BRMS1L LNCPRESS1 ACTL6A SMARCC1 SAP30L TAF6L TP63 SINHCAF LOXL2 TET1 SMARCB1 SAP130
ZNF322 HDAC2 SS18 ZNF706 PHF10

GO term: regulation of stem cell population maintenance
Any process that modulates the frequency, rate or extent of stem cell population maintenance.
Identifier: GO:2000036
Parent terms: is a regulation of developmental process; is a regulation of multicellular organismal process
Regulates: regulates stem cell population maintenance
Child terms with annotated genes: negative regulation of stem cell population maintenance (22); positive regulation of stem cell population maintenance (48); regulation of somatic stem cell population maintenance (6)
